Set: Hysterical Amnesia
Species: Homo sapiens
Database: Harmonizome dataset DisGeNET Gene-Phenotype Associations
Link: https://www.disgenet.org/browser/0/1/0/C0233750
Set type: phenotype
Association: gene-phenotype associations curated from genetic association studies
Measurement: genetic association by data aggregation from genome-wide association and other genetic association studies

Genes (17):
APP AVP CSF2 GNAI1 GNAI3 GRP HRH3 IL1A IL2 IL6 NGF PDYN POMC PREP SIGMAR1 TAC1 TRH
